# cfa-miR-8903

Organism: Canis lupus familiaris
Source: miRDB v6.0
Method: targets predicted by MirTarget, scored from 50 to 100; a score above 80 is most likely real

Predicted targets, score 80 to 90 (18):
- BRINP2 (BMP/retinoic acid inducible neural specific 2)
- CCDC56 (coiled-coil domain containing 56)
- CDK12 (cyclin dependent kinase 12)
- CDKL2 (cyclin dependent kinase like 2)
- FBXO45 (F-box protein 45)
- FKRP (fukutin related protein)
- FMO5 (flavin containing dimethylaniline monoxygenase 5)
- HECTD3 (HECT domain E3 ubiquitin protein ligase 3)
- KIF3C (kinesin family member 3C)
- LOC477562 (proline dehydrogenase 1, mitochondrial)
- MSL1 (MSL complex subunit 1)
- PAFAH1B1 (platelet activating factor acetylhydrolase 1b regulatory subunit 1)
- PDP2 (pyruvate dehydrogenase phosphatase catalytic subunit 2)
- PPP1R12C (protein phosphatase 1 regulatory subunit 12C)
- TRIM4 (tripartite motif containing 4)
- UBE2D3 (ubiquitin conjugating enzyme E2 D3)
- UGDH (UDP-glucose 6-dehydrogenase)
- ZBTB14 (zinc finger and BTB domain containing 14)

Predicted targets, score 90 to 100 (4):
CHCHD8 CNTN4 MAX SUPV3L1

Transcript models since retired from RefSeq, score 80 or more (21):
- XM_005642093
- XM_005624167
- XM_014121658
- XM_005618393
- XM_014121755
- XM_005618617
- XM_014115545
- XM_014115505
- XM_543126
- XM_014107350
- XM_014121657
- XM_005620679
- XM_014111758
- XM_014119485
- XM_014108639
- XM_014121656
- XM_005618966
- XM_014118245
- XM_539128
- XM_014115167
- XM_014110037
